Organism: Rattus norvegicus
Source: Rat Genome Database disease ontology annotations
Evidence codes: ISO sequence orthology

Genes annotated directly (1):
- Ears2 (glutamyl-tRNA synthetase 2, mitochondrial): ISO from OMIM; ISO from ClinVar PMID:22492562

Disease: combined oxidative phosphorylation deficiency 12
A combined oxidative phosphorylation deficiency characterized by infantile onset of hypotonia and delayed psychomotor development or developmental regression that has material basis in homozygous or compound heterozygous mutation in the EARS2 gene on chromosome 16p12.2.
Identifier: DOID:0111493
Synonyms: COXPD12; EARS2-RELATED CONDITION; EARS2-RELATED DISORDERS; leukoencephalopathy-thalamus and brainstem anomalies-high lactate syndrome; leukoencephalopathy with thalamus and brainstem involvement and high lactate; LTBL
Parent terms: is a autosomal recessive disease; is a combined oxidative phosphorylation deficiency; is a Leukoencephalopathies
